Organism: Homo sapiens
Source: Enrichr library Rummagene transcription factors
Set type: gene sets mined from supplementary tables of open-access papers
Resource: https://rummagene.com/

Genes (45):
FMOD, CARD9, HHATL, B3GNT9, XRRA1, MLH3, RASA2, PPP1R1B, MESD, CHRNB4, PPP4R4, KLB, NPL, NIPAL2, HTRA4, OR2B2, SYNPO2, RASL11A, TCN2, CACNA1S, CORO6, CASP1, CCDC89, JRK, PDCD1LG2,
SH2D2A, CPPED1, MAP7, B3GALT2, TSLP, SAMD10, GAREM2, SPEF1, SOS2, TRPC4, ARHGEF5, HUS1, CHRNA2, PTGDS, SCRN2, MISP, ARHGAP15, OTP, FYRD1, RIC1

Set: PMC8481886-Table 1.xlsx-A subsets-UC MSC Bone Marrow MSC MSC
Study: PMC8481886
